metanephric smooth muscle tissue development
Sus scrofa, Gene Ontology annotations

The process whose specific outcome is the progression of smooth muscle in the metanephros over time, from its formation to the mature structure.

Identifier: GO:0072208
Parent terms: is a kidney smooth muscle tissue development; part of metanephros development
Aspect: biological process
Evidence codes: IEA electronic annotation

Genes annotated directly (1):
- OSR1 (odd-skipped related transcription factor 1): involved in, IEA
